Organism: Homo sapiens
Source: TransmiR v3, ChIP-seq

Level 1: binding at a predicted promoter (2):
hsa-mir-12136, hsa-mir-8089

Transcription factor: ZNF214 (zinc finger protein 214)
